Organism: Caenorhabditis elegans
Source: WormBase anatomy annotations

Genes expressed here (7):
- cnd-1 (Neurogenic differentiation factor 1): WBPaper00040986; WBPaper00004409; WBPaper00031983
- egl-18 (Putative transcription factor egl-18): WBPaper00004833
- elt-6 (Transcription factor elt-6): WBPaper00040986; WBPaper00004833
- hcp-3 (Histone H3-like centromeric protein hcp-3): uncertain, WBPaper00005281
- hlh-2 (Helix-loop-helix protein hlh-2): WBPaper00002826
- nhr-2 (Nuclear hormone receptor family member nhr-2): uncertain, WBPaper00002779
- ten-1 (EGF-like domain-containing protein;Teneurin-1;Tox-GHH domain-containing protein): WBPaper00025239

Genes expressed here: WBPaper00040986 (24):
attf-4, C25D7.10, cdc-5L, ceh-21, ceh-36, ceh-41, cep-1, dhhc-10, die-1, eef-1A.1, egl-27, eor-1, hlh-3, lin-1, lin-26, madf-10, moe-3, myrf-2, nfyb-1, R144.3, rbm-26, sup-37, swsn-7, zip-8

Structure: ABprppapp
embryonic cell
Identifier: WBbt:0005929
Parent terms: is a embryonic cell
